Organism: Mus musculus
Source: Mouse Genome Informatics, Mammalian Phenotype annotations of single-gene genotypes

Genes whose perturbation gives this phenotype (4):
- Cog6 (component of oligomeric golgi complex 6): Cog6<tm1a(EUCOMM)Wtsi>/Cog6<tm1a(EUCOMM)Wtsi>
- Cxcr2 (C-X-C motif chemokine receptor 2): Cxcr2<tm1a(EUCOMM)Wtsi>/Cxcr2<tm1a(EUCOMM)Wtsi>
- Arpc1b (actin related protein 2/3 complex, subunit 1B): Arpc1b<tm1a(EUCOMM)Wtsi>/Arpc1b<tm1a(EUCOMM)Wtsi>
- Bach2 (BTB and CNC homology, basic leucine zipper transcription factor 2): Bach2<tm1a(EUCOMM)Wtsi>/Bach2<tm1a(EUCOMM)Wtsi>

Phenotype: increased KLRG1+ CD4 alpha-beta T cell number
increase in the number of CD4+ alpha beta T cells that express KLRG1, a marker of effector/memory and regulatory T cells
Identifier: MP:0013157
Parent terms: is a increased CD4-positive, alpha-beta T cell number; is a abnormal KLRG1+ CD4 alpha-beta T cell number
